Lymphoma_Cassinelli09_26genes
Homo sapiens, GeneSigDB

Table 1a Twenty-six up-regulated probes in KMS11 upon 6h RPI-1-treatment  ordered by gene name.

Tissue: Lymphoma
Study organism: Human
Platform: affy_U133A
Source paper: PMID 19555670, Table1a1

Genes (18):
- COL9A3 (collagen type IX alpha 3 chain)
- RAN (RAN, member RAS oncogene family)
- H2BC12 (H2B clustered histone 12)
- SAT1 (spermidine/spermine N1-acetyltransferase 1)
- RGS2 (regulator of G protein signaling 2)
- SIK1 (salt inducible kinase 1)
- H3C10 (H3 clustered histone 10)
- H2AC6 (H2A clustered histone 6)
- THEMIS2 (thymocyte selection associated family member 2)
- ABCF2 (ATP binding cassette subfamily F member 2)
- PPM1B (protein phosphatase, Mg2+/Mn2+ dependent 1B)
- CLDN14 (claudin 14)
- RGS5 (regulator of G protein signaling 5)
- H2AC7 (H2A clustered histone 7)
- RSL1D1 (ribosomal L1 domain containing 1)
- H2AC19 (H2A clustered histone 19)
- CSTF3 (cleavage stimulation factor subunit 3)
- GSDMB (gasdermin B)
